Organism: Homo sapiens
Source: Enrichr library Rummagene signatures
Set type: gene sets mined from supplementary tables of open-access papers
Resource: https://rummagene.com/

Labelled up (98):
- PPM1L (protein phosphatase, Mg2+/Mn2+ dependent 1L)
- OR52M1 (olfactory receptor family 52 subfamily M member 1)
- IRX2 (iroquois homeobox 2)
- IFNA10 (interferon alpha 10)
- EDDM3A (epididymal protein 3A)
- IFNA14 (interferon alpha 14)
- OR4D2 (olfactory receptor family 4 subfamily D member 2)
- CNPY1 (canopy FGF signaling regulator 1)
- FOXA1 (forkhead box A1)
- KRT84 (keratin 84)
- SLC4A10 (solute carrier family 4 member 10)
- IFNA1 (interferon alpha 1)
- UNCX (UNC homeobox)
- IFNA4 (interferon alpha 4)
- HTR1A (5-hydroxytryptamine receptor 1A)
- CELA3B (chymotrypsin like elastase 3B)
- RANBP2 (RAN binding protein 2)
- IL17A (interleukin 17A)
- SERPIND1 (serpin family D member 1)
- IFNA7 (interferon alpha 7)
- AHSG (alpha 2-HS glycoprotein)
- AGR2 (anterior gradient 2, protein disulphide isomerase family member)
- GAD1 (glutamate decarboxylase 1)
- IFNA6 (interferon alpha 6)
- GLRA1 (glycine receptor alpha 1)
- CYP17A1 (cytochrome P450 family 17 subfamily A member 1)
- HABP2 (hyaluronan binding protein 2)
- GHRHR (growth hormone releasing hormone receptor)
- AMBN (ameloblastin)
- PLA2G2F (phospholipase A2 group IIF)
- OR51I2 (olfactory receptor family 51 subfamily I member 2)
- IFNA2 (interferon alpha 2)
- EDDM3B (epididymal protein 3B)
- MEP1B (meprin A subunit beta)
- OR10X1 (olfactory receptor family 10 subfamily X member 1)
- IGF2BP1 (insulin like growth factor 2 mRNA binding protein 1)
- PTH (parathyroid hormone)
- WFIKKN2 (WAP, follistatin/kazal, immunoglobulin, kunitz and netrin domain containing 2)
- SYT14 (synaptotagmin 14)
- TIGD3 (tigger transposable element derived 3)
- HOXD11 (homeobox D11)
- GABRA2 (gamma-aminobutyric acid type A receptor subunit alpha2)
- IFNA13 (interferon alpha 13)
- MNX1 (motor neuron and pancreas homeobox 1)
- ARHGEF38 (Rho guanine nucleotide exchange factor 38)
- FGF23 (fibroblast growth factor 23)
- SEZ6L (seizure related 6 homolog like)
- CADPS (calcium dependent secretion activator)
- GCNT4 (glucosaminyl (N-acetyl) transferase 4)
- CCR9 (C-C motif chemokine receptor 9)
- NEXMIF (neurite extension and migration factor)
- TMEM72 (transmembrane protein 72)
- NANOG (Nanog homeobox)
- SERPINA10 (serpin family A member 10)
- OR52R1 (olfactory receptor family 52 subfamily R member 1)
- RTL9 (retrotransposon Gag like 9)
- NKX2-5 (NK2 homeobox 5)
- MMD2 (monocyte to macrophage differentiation associated 2)
- TRIM9 (tripartite motif containing 9)
- GHSR (growth hormone secretagogue receptor)
- SCTR (secretin receptor)
- PAX5 (paired box 5)
- IRX6 (iroquois homeobox 6)
- PCSK6 (proprotein convertase subtilisin/kexin type 6)
- CYP11B1 (cytochrome P450 family 11 subfamily B member 1)
- SLC38A8 (solute carrier family 38 member 8)
- IFNA17 (interferon alpha 17)
- HMGB4 (high mobility group box 4)
- GATA4 (GATA binding protein 4)
- FGF6 (fibroblast growth factor 6)
- KL (klotho)
- RIPPLY2 (ripply transcriptional repressor 2)
- GALP (galanin like peptide)
- NANOGP1 (Nanog homeobox pseudogene 1)
- NANOGP8 (Nanog homeobox retrogene P8)
- OR4F15 (olfactory receptor family 4 subfamily F member 15)
- CYP11B2 (cytochrome P450 family 11 subfamily B member 2)
- RNF186 (ring finger protein 186)
- SCNN1G (sodium channel epithelial 1 subunit gamma)
- RLBP1 (retinaldehyde binding protein 1)
- OR5D14 (olfactory receptor family 5 subfamily D member 14)
- AXDND1 (axonemal dynein light chain domain containing 1)
- THSD7B (thrombospondin type 1 domain containing 7B)
- TFAP2B (transcription factor AP-2 beta)
- SHH (sonic hedgehog signaling molecule)
- CRCT1 (cysteine rich C-terminal 1)
- IFNA8 (interferon alpha 8)
- MUC17 (mucin 17, cell surface associated)
- IFNA16 (interferon alpha 16)
- CAMP (cathelicidin antimicrobial peptide)
- CELA3A (chymotrypsin like elastase 3A)
- IFNA5 (interferon alpha 5)
- ST8SIA6 (ST8 alpha-N-acetyl-neuraminide alpha-2,8-sialyltransferase 6)
- GDA (guanine deaminase)
- SERPINA11 (serpin family A member 11)
- IFNA21 (interferon alpha 21)
- OLIG1 (oligodendrocyte transcription factor 1)
- SCNN1B (sodium channel epithelial 1 subunit beta)

Gene set: PMC4868982-srep26001-s1.xls-Supplementary Table S1-Table S1 Subtype-specific Up-Regulated And Down-Regulated Gene Sets Of Nine SOC Subtypes
Study: PMC4868982
